BDNF (Homo sapiens): relations recorded in MSigDB transcription factor motif sets

BDNF has its expression controlled by AHR; AR; ARNT [PMID 18815592, 19083991, 21368041, 22194569, 24201284, 31585079 and 1 more]; CEBPA; CEBPB; CEBPD; EGR4; EN1; ESR1; ESRRA; ETS2; ETV4; FOXF2; FOXJ1; FOXN1; FOXO1; FOXO3; FOXO4; GABPA; GABPB2; GATA1; GCM1; GFI1; HNF1A; HOXA4.
BDNF has its expression controlled by HSF1; JUN; LEF1; MAZ; MECOM; MEF2A; MIF; MSX1; MYB; MYC; MYOD1; NF1; NFE2L1; NHLH1; NR1H4; NR3C1; PAX2; PAX4; PAX8; PBX1; PDX1; PGR; POU1F1; POU2F1; RELA.
BDNF has its expression controlled by REST; RFX1; RREB1; SP1; SP3; SPZ1; SREBF1; SRF; STAT1; STAT2; STAT4; STAT5A; STAT5B; STAT6; TCF3; TFCP2; TLX2; VSX1; ZEB1; ZHX2; ZIC2.